Organism: Mus musculus
Source: Gene Ontology annotations
Aspect: biological process
Evidence codes: IDA direct assay; IEA electronic annotation; IMP mutant phenotype; ISO sequence orthology; NAS non-traceable author statement

Genes annotated directly (21):
- Chd3 (chromodomain helicase DNA binding protein 3): involved in, NAS PMID:22560079
- Chd4 (chromodomain helicase DNA binding protein 4): involved in, NAS PMID:22560079
- Dicer1 (dicer 1, ribonuclease type III): acts upstream of or within, IMP PMID:15713842
- Gatad2a (GATA zinc finger domain containing 2A): involved in, NAS PMID:22560079
- Gatad2b (GATA zinc finger domain containing 2B): involved in, NAS PMID:22560079
- Hdac1 (histone deacetylase 1): involved in, NAS PMID:22560079
- Hdac2 (histone deacetylase 2): involved in, NAS PMID:22560079
- Kdm3a (lysine (K)-specific demethylase 3A): acts upstream of or within, IMP PMID:17938240
- Kdm4c (lysine (K)-specific demethylase 4C): acts upstream of or within, IDA PMID:17938240
- Mbd3 (methyl-CpG binding domain protein 3): involved in, NAS PMID:22560079
- Mta1 (metastasis associated 1): involved in, NAS PMID:22560079
- Mta2 (metastasis-associated gene family, member 2): involved in, NAS PMID:22560079
- Mta3 (metastasis associated 3): involved in, NAS PMID:22560079
- Nsun2 (NOL1/NOP2/Sun domain family member 2): involved in, IMP PMID:22144916
- Ociad1 (OCIA domain containing 1): involved in, IMP PMID:23972987
- Prdm4 (PR domain containing 4): involved in, ISO
- Rbbp4 (retinoblastoma binding protein 4, chromatin remodeling factor): involved in, NAS PMID:22560079
- Rbbp7 (retinoblastoma binding protein 7, chromatin remodeling factor): involved in, NAS PMID:22560079
- Smyd5 (SET and MYND domain containing 5): involved in, IMP PMID:28250819; IMP PMID:28951459; IEA; ISO
- Tead2 (TEA domain family member 2): acts upstream of or within, IMP PMID:21385842
- Tgfbr2 (transforming growth factor, beta receptor II): involved in, IEA; ISO

Complexes and other annotated entities (1):
- MBD3/NuRD nucleosome remodeling and deacetylase complex: involved in, NAS PMID:22560079

Further genes annotated to more specific terms (64):
Esrrb, Nr6a1, Cdk13, Yap1, Stat3, Mtch2, Crxos, N4bp2l2, Tmsb4x, Sox5, Hoxb4, Tacstd2, Sox9, Prkdc, Ltbp3, Mir34a, Mir100, Nelfb, Slc4a11, Tgfb2, Tbx5, Gsk3b, Dhx36, Nkx2-5, Cdk12,
Sirt6, Jag1, Fzd1, Vsir, Hnrnpu, Zfp36l2, Rest, Hspa9, Cdk6, Eif2ak2, Prickle1, Mir137, Sp7, Pus7, Ncoa3, Ptn, Mir154, Pdgfra, Hes5, Mettl3, Sox6, Mir125a, Nr5a2, Lbh, Rbm24,
Kat5, Foxc1, Hes1, Notch1, Ythdf2, Nfe2l2, Ap2a2, Wnt3, Pwp1, Ccnk, Trim6, Setd1a, Tcf15, Nudt21

GO term: regulation of stem cell differentiation
Any process that modulates the frequency, rate or extent of stem cell differentiation.
Identifier: GO:2000736
Parent terms: is a regulation of cell differentiation
Regulates: regulates stem cell differentiation
Child terms with annotated genes: regulation of cardioblast differentiation (5); regulation of hematopoietic stem cell differentiation (15); negative regulation of stem cell differentiation (27); positive regulation of stem cell differentiation (27); regulation of mesenchymal stem cell differentiation (12)
